RAG1 (recombination activating 1)
Homo sapiens, ChEA3 tissue library, fibroblast

Content: genes co-expressed with the factor in samples of this tissue

Co-expressed genes (300):
SPATA31D5P SLC6A5 OR4E1 ACTG1P22 OR5BR1P RP11-54P19.1 MTND1P5 DRD5P2 PPP4R3C CHST5 CICP11 TLX1 OR6C2 USP17L7 OR5H1 APOA5 CENPIP1 OR10J5 CICP20 MAP3K19 NWD2 MTND4P23 CTC-429C10.7 RNASEH2B ECM1P1
SLC9B1P2 AHDC1 PAX5 CACNG2 RPGRIP1 SLC6A7 OR5B19P C3P1 AC009299.4 AC073055.2 UMOD CD47 CT476828.20 FAM90A12 SLC17A3 RP11-404F10.6 OR2Y1 WNT3 NLGN3 MARVELD2 LIPF MTND4P31 RESP18 NLRP13 OR6P1
SLC66A2P1 C11orf42 RUNX3 CT476828.21 CT476828.5 FOXD4L5 TRBV7-8 GPR6 PDYN GRK1 RAD54L2 AC079355.1 ITIH6 LRIT1 OR2Z1 RP11-795A2.2 MUC2 TRIM53AP OR1G1 KLF2P4 TMIGD1 ABC9-43961700F1.1 KCNJ1 LPA RP11-321E2.8
CTC-344H19.6 OR51S1 KRTAP6-3 OR4P1P PAK3 OR51B8P REXO1L5P AGGF1P7 DUX4L26 PDGFA PPP1R26P4 APOBEC1 RP11-87O11.1 FAM47B PTCD2P2 AC068279.3 RP11-314A15.3 OSBPL9P4 SLC22A24 RP11-535N6.2 CXCR2P1 SUPT20HL2 CCDC187 TGM7 ABCC8
SNX33P1 KRTAP9-12P NEUROD1 REXO1L12P RP11-81M19.1 FAM90A24 RP11-59E19.3 MAGEB16 OR5M8 OR4K1 LOXHD1 SLC22A8 RP11-90K18.1 MTCO1P1 ISX RP11-382F24.1 OR8G2P ATP7A GOLGA8CP SSX6P SYT14 LHFPL7 PRLHR ACTRT1 WBP1LP1
RAC1P8 RP11-60C6.3 VN1R96P RP11-500M10.1 RP11-566K19.8 OR7E25P CRISP1 GTF2IP3 ZNF971P OR4D11 ZNF299P NKX6-3 CLDN17 CYP2C19 NIPA2P1 TCP11X2 CICP18 RALYL OTP ACTL9 GLDCP1 CNTN2 DEFB132 SALL4P2 FAM90A2P
SPTA1 MYO9A DUX4L19 SYT9 SLC6A2 TRAV36DV7 GPR85 SCGB1D1 TLR12P CROCCP1 NBPF4 ERCC4 CDC27P1 RP11-321E2.2 AC098826.5 IFNA21 FGF8 RBMXL3 ZNF285CP RP11-93O17.2 UGT2B25P ZDHHC20P4 CTNNA3 TCP10L3 TRIM43CP
RP11-61D1.3 TRPC7 RP11-261B23.2 DNAI2 AC016908.1 AGGF1P4 IL22RA2 ZNF541 RP11-554D14.1 CRYAA OR2R1P FNDC3CP KRTAP10-5 OR4A43P SRCIN1 EIF2AP4 ANKRD26P2 DSPP VN1R5 RP11-810K23.10 LCN6 AC092646.1 SSU72L2 RP13-977E11.1 TARS2P1
OR11H4 OR1X5P SLC38A8 AC069513.1 GHC-602D8.2 TRPC2 MRGPRX4 CYP11B2 MROH2A RP11-638L3.2 RP11-659P15.2 RP11-308D16.2 USP17L18 PRSS58 CTD-2343P13.1 RP3-492P14.2 OR4A46P OR52E6 SPATA31D2P LRIT2 OR4C9P BECN1P2 RPSAP34 C7orf33 CT45A2
OR10T2 CH507-236L23.4 RP11-983G14.5 ZNF100 RP11-775A1.2 MAGEA7P RP4-555N2.4 GSTA7P AP001425.14 ANHX RP11-43P5.1 CBLN4 AC062016.3 KRT125P MIOXP1 OR13C8 CSHL1 TSPY10 RP1-272E8.2 OR4C14P MTND2P11 IFNWP18 CTD-2564P9.3 OR5L2 OR4A18P
IGHV3-57 IGHEP1 VN1R9P RP11-59D5__B.3 IGKV1-37 OR6C74 AC016907.2 MTCYBP20 RP11-127H13.1 KRTAP4-6 GXYLT1P4 AC079776.6 KRTAP12-2 AC006022.4 CCDC166 RP11-589F4.2 RP11-983G14.2 GLYATL3 GRIN2B CLDN25 OR7E8P CEACAM18 RP11-813N20.2 RP11-402P6.15 FAM90A6P
GCSHP1 OR6B2 IGHV3-42 RP11-266I3.9 AC012075.1 USP17L11 DSCR4 OR4V1P GUCA2B RP11-646J21.7 OR2M5 BPIFB6 LACTBL1 IGHV1OR15-3 OR4G1P DUX4L20 DUX4L22 DUX4L23 DUX4L24 FAM90A14 RP11-368M16.10 SLITRK2 RP11-91K8.4 STATH FAM90A5
